Gene set: TG(18:0/20:5(5Z,8Z,11Z,14Z,17Z)/20:2n6)
Species: Homo sapiens
Database: Harmonizome dataset HMDB Metabolites of Enzymes
Link: http://www.hmdb.ca/metabolites/HMDB45384
Set type: metabolite
Association: protein-metabolite associations by manual literature curation
Measurement: association by literature curation

Genes (34):
- APOB (apolipoprotein B)
- PNPLA3 (patatin like domain 3, 1-acylglycerol-3-phosphate O-acyltransferase)
- LPL (lipoprotein lipase)
- APOA5 (apolipoprotein A5)
- MOGAT3 (monoacylglycerol O-acyltransferase 3)
- LIPF (lipase F, gastric type)
- LIPA (lipase A, lysosomal acid type)
- DGAT1 (diacylglycerol O-acyltransferase 1)
- APOC3 (apolipoprotein C3)
- CETP (cholesteryl ester transfer protein)
- MGLL (monoglyceride lipase)
- CPT1A (carnitine palmitoyltransferase 1A)
- APOE (apolipoprotein E)
- LIPE (lipase E, hormone sensitive type)
- P4HB (prolyl 4-hydroxylase subunit beta)
- CEL (carboxyl ester lipase)
- APOA1 (apolipoprotein A1)
- CPT2 (carnitine palmitoyltransferase 2)
- CD36 (CD36 molecule (CD36 blood group))
- LIPC (lipase C, hepatic type)
- PNLIPRP2 (pancreatic lipase related protein 2 (gene/pseudogene))
- PLB1 (phospholipase B1)
- PNPLA4 (patatin like domain 4, phospholipase and triacylglycerol lipase)
- MTTP (microsomal triglyceride transfer protein)
- LIPG (lipase G, endothelial type)
- DGAT2 (diacylglycerol O-acyltransferase 2)
- CPT1B (carnitine palmitoyltransferase 1B)
- MOGAT2 (monoacylglycerol O-acyltransferase 2)
- MOGAT1 (monoacylglycerol O-acyltransferase 1)
- PNLIP (pancreatic lipase)
- PNLIPRP1 (pancreatic lipase related protein 1)
- APOA4 (apolipoprotein A4)
- CES1 (carboxylesterase 1)
- SLC27A1 (solute carrier family 27 member 1)
